Organism: Danio rerio
Source: Gene Ontology annotations
Aspect: molecular function
Evidence codes: IBA biological aspect of ancestor

Genes annotated directly (1):
- si:dkey-211g8.9 (si:dkey-211g8.9): enables, IBA

Further genes annotated to more specific terms (9):
s1pr3b, s1pr3a, lpar6b, lpar4, s1pr4, lpar2b, s1pr1, s1pr5a, s1pr2

GO term: bioactive lipid receptor activity
Combining with a bioactive lipid and transmitting the signal across the membrane by activating an associated G-protein; promotes the exchange of GDP for GTP on the alpha subunit of a heterotrimeric G-protein complex. A bioactive lipid is a lipid for which changes in lipid levels result in functional consequences in a variety of cellular processes.
Identifier: GO:0045125
Parent terms: is a G protein-coupled receptor activity
Child terms with annotated genes: sphingosine-1-phosphate receptor activity (6); lysophosphatidic acid receptor activity (4)
